Monocyte 10 Paul Et Al. 2015
Homo sapiens, Enrichr library MAGNET 2023

Set type: genes differentially expressed in disease samples or models against controls
Resource: https://magnet-winterlab.herokuapp.com/

Genes (43):
- HMGN1 (high mobility group nucleosome binding domain 1)
- NDUFS2 (NADH:ubiquinone oxidoreductase core subunit S2)
- GPR171 (G protein-coupled receptor 171)
- POU2AF1 (POU class 2 homeobox associating factor 1)
- DNTT (DNA nucleotidylexotransferase)
- BLNK (B cell linker)
- SYCE2 (synaptonemal complex central element protein 2)
- SYPL1 (synaptophysin like 1)
- AFF3 (ALF transcription elongation factor 3)
- USP22 (ubiquitin specific peptidase 22)
- ADA (adenosine deaminase)
- PARD3B (par-3 family cell polarity regulator beta)
- TPM2 (tropomyosin 2)
- CPNE3 (copine 3)
- HEATR5A (HEAT repeat containing 5A)
- FKBP5 (FKBP prolyl isomerase 5)
- FCHSD2 (FCH and double SH3 domains 2)
- PLXNB2 (plexin B2)
- ETV6 (ETS variant transcription factor 6)
- BCL2 (BCL2 apoptosis regulator)
- CSRP2 (cysteine and glycine rich protein 2)
- VDR (vitamin D receptor)
- PARVG (parvin gamma)
- ATP5F1C (ATP synthase F1 subunit gamma)
- SESN1 (sestrin 1)
- PLCG2 (phospholipase C gamma 2)
- ADH5 (alcohol dehydrogenase 5 (class III), chi polypeptide)
- SMTN (smoothelin)
- FABP5 (fatty acid binding protein 5)
- SMARCA4 (SWI/SNF related BAF chromatin remodeling complex subunit ATPase 4)
- ZBTB10 (zinc finger and BTB domain containing 10)
- PARK7 (Parkinsonism associated deglycase)
- CASP7 (caspase 7)
- RASSF8 (Ras association domain family member 8)
- EGFL7 (EGF like domain multiple 7)
- OSBPL5 (oxysterol binding protein like 5)
- DCTPP1 (dCTP pyrophosphatase 1)
- CLEC11A (C-type lectin domain containing 11A)
- TRIM26 (tripartite motif containing 26)
- UCHL1 (ubiquitin C-terminal hydrolase L1)
- CORO2A (coronin 2A)
- CD34 (CD34 molecule)
- CDKN1A (cyclin dependent kinase inhibitor 1A)
